Organism: Homo sapiens
Source: Harmonizome dataset TISSUES Text-mining Tissue Protein Expression Evidence Scores
Set type: tissue
Association: protein-tissue associations from automated text-mining of biomedical literature
Measurement: association by text-mining

Genes (1647):
GAST, CD79A, TP53, ATP4A, ATP12A, SST, CCK, MLH1, LCT, KRAS, NRAS, APOLD1, KLK3, HRAS, GCG, GHRL, INS, MSH2, MUC2, PTGS2, DNAH8, TAC1, MLN, ALPG, ALB,
ALPP, ALPL, PYY, CSN1S1, MUC5B, ABCB1, MPO, CDX2, CD4, TNF, VIP, SI, CBLIF, NTS, CDH1, GRP, EGFR, PPY, TYMS, CASP3, APC, HRH2, NOD2, IL1B, KRT20,
MSH6, SOD2, CHGA, BAX, CCND1, CFTR, ODC1, PCNA, CYP3A4, PMS2, GIP, HMX1, OCLN, AKT1, HTR3A, CALCA, LGR5, ALPI, TFF2, CAT, GSTA1, CXCL8, IGF1, KNG1, TFF3,
VDR, TGFB1, MUC6, GSTA2, TLR4, IL6, GHSR, GSTA4, GSTA3, KRT7, LAP3, GOT2, CRP, CCKBR, TJP1, MGAM, MUC1, CCKAR, HAMP, LYZ, IL10, HDC, LTF, CDKN1A, NR1H4,
CDKN2A, MUTYH, SLC10A2, TF, CALCOCO2, GPX1, LEP, SMUG1, ZNF135, NPC1L1, ANPEP, PNLIP, SLC2A2, NPS, HNF4A, APOB, KIT, SLC11A2, DPP4, GPX4, NPY, TMPRSS15, ERBB2, FTH1, GPX5,
FTL, TOP1, CD44, ICAM1, CLDN7, SMAD4, UGT1A1, S100G, ABCG2, TFF1, FOS, MMP7, CD34, DPYD, CLDN1, PPARG, BIRC5, JUN, MUC3A, GUCY2C, TACR1, SRC, PIK3CA, ENO2, ACP3,
PDGFRA, CDX1, FOXP3, CCNB1, STAT3, UGT1A10, TSKU, TREH, UGT1A8, SLC26A3, GAL, TACR2, FABP6, UGT1A9, TLR2, PPIG, GUSB, MMP9, ABCG5, SLC35A2, ANXA5, CTNNB1, NPR1, UGT1A7, VEGFA,
CASP8, ABCC2, PGC, PTH, RUNX3, MMP2, ATG16L1, MLNR, TRPV6, TYMP, PARP1, PTGS1, UGT1A5, ABCG8, DECR1, TLR5, MTTP, PTEN, NQO1, HFE, TNFSF10, ABCC3, MADCAM1, BCL2L1, IL2,
SLC15A1, UGT1A3, NR1I2, HSPA4, CLDN4, FN1, POMC, UGT1A4, MTOR, CALB1, TSPO, MEN1, DNTT, ST8SIA2, HEPH, MSH3, GOT1, TGFBR2, ACHE, ITGA2, PLA2G1B, MUC4, CALM1, GGT1, CALM2,
CALM3, SYP, STC1, AFP, ACE, B3GAT2, EPCAM, CYP1A1, CASP9, FASLG, UGT1A6, LPA, NFKBIA, F2, CD68, ESR1, STX2, CA7, MYD88, ACTG1, GLB1, SAMM50, TTR, ACTB, PROM1,
PIGR, MET, TRPV1, PLN, CHEK1, PPARA, IKZF3, ITGAE, CLDN3, REEP5, GSTP1, CDK2, DEFA5, CDC25C, CYP7A1, AMY2A, PMS1, BCHE, CEACAM6, SLC40A1, MBOAT4, CD86, ATM, RDH11, CDK1,
SDF4, NOS2, IGFBP3, CCL20, HPR, LGALS7, TRPV5, HP, CCL25, CYP1A2, MYLK, TFRC, F2RL1, GPX2, IL4, PGA3, PGA4, PDYN, NCAM1, DNMT3B, AXIN1, MNX1, MTHFR, CDK4, ATP2A2,
HMGB1, NOTCH1, CLPS, CYBRD1, HMOX1, RET, CEL, SLC3A1, EZR, ADA, TGM2, IGF2, HMGCR, CEACAM1, BCL2, HIF1A, CASR, APOA1, GSR, HDAC9, GAPDH, GLS2, SLC10A1, ITGAM, PTGER4,
CHAT, TRH, HNF1A, SLC26A6, ADH7, GLP2R, HPGDS, CTSD, HSD11B2, FGF19, IGF1R, NOD1, HBA2, GLS, OPRM1, ANO1, GKN2, IFNA1, TAP1, CALB2, CTSB, B2M, STX1A, TRPC7, PLAU,
STAT6, IRGM, GPBAR1, CCL2, NEUROG3, DNMT1, CD5, RAC1, DCLK1, HSPD1, HBA1, STK11, SLCO2B1, ZHX2, SHH, SLC34A2, NF1, RNASEH2A, MKI67, H2AX, CRH, PTGDS, MDM2, PTPN11, HBEGF,
NMU, BIRC3, SLC2A5, RAC3, CP, AREG, GSTM1, CARD17P, SELE, TIMP1, PLA2G2A, TACR3, CYP27B1, CEACAM5, TNFRSF1A, NT5E, MAPK8, CDKN1B, ATP11A, RBP1, TLR9, CTSE, FHIT, APOA4, PER1,
HLA-C, RGMA, VCAM1, SLC46A1, SLC9A3, MRPS7, KCNQ1, TRAC, GSTM2, GLP1R, IL17A, IL1A, F3, SULT1A1, IGHV1-2, CDH17, DCC, SELP, FABP2, TERT, HSP90AA1, MYC, REG3A, PGF, KRT18,
H3-7, HLA-B, CXCL1, H3-3B, H3-3A, LOX, PLG, MYO1A, FURIN, CNR1, FASN, MGMT, FGF7, CYP2E1, SLC2A1, CSF2, PKM, FCGRT, FFAR2, SLC16A1, NOX1, XIAP, CYP2B6, CCR5, SLC39A4,
RBP2, HRH1, UPP1, PER2, ABCA1, FFAR4, FGF2, PTCH1, AHR, KRT8, HTR4, GKN1, CHRFAM7A, NOS3, DKKL1, HPGD, STAT1, G6PC1, SAA1, NR3C1, FLT1, MMP1, HRH3, ALOX5, CYP2C9,
GPR119, SLC6A19, CA9, CA2, EPGN, SMAD2, NPPA, KLF4, EDNRB, BBS2, CLCA1, CCR6, SLC60A2, EDN1, PCLAF, EIF2AK3, MALT1, NXN, ABCC1, CBS, ADCYAP1, GNAT3, CDC42, ELANE, FUT2,
GGT2P, AXIN2, EDNRA, CMA1, F8, RAB3D, GSTT4, SUMF2, ADSL, GSTT1, LALBA, PDPN, MAPK14, TEF, AQP3, CAV1, MUC13, XDH, IL1RN, CTSS, BCL10, NOCT, PRNP, ESR2, CAMP,
MAPK3, SELL, DHFR, ENPP7, IL13, EDN3, IAPP, B3GAT1, CXCL10, SLC5A1, APOE, BRCA1, ADCY2, GSK3B, NR1I3, UMPS, ELAVL3, HLA-A, FGFR2, RB1, IL11, ABCC4, CACNA1G, UGT2B7, AQP8,
OTC, NKX2-1, FGF1, PSENEN, SLC36A1, MIR21, GANAB, CHFR, RAG2, CYP2D6, TCN2, OLFM4, CSN3, ERCC1, IGHV3-30, GHRH, RASSF1, EPHB2, SMAD3, NAT1, GLI1, SERPINC1, G6PD, GZMB, UGT2B4,
MLX, APOC3, SULT1A4, LGALS3, ERBB3, SPINK1, TNFRSF10B, IL17C, CXCR2, FUT4, SCARB1, CYP2D7, CYP2C19, MRAP, SLC1A5, PRF1, TLR3, TH, MGAT5, GH1, SLCO1B1, CLDN18, TNFRSF1B, TXN, DEFA6,
TIMP2, ATP7A, IFITM1, GANC, PRRC2A, VEGFC, CUBN, ADM, FGD1, NFE2L2, CALD1, MMP3, TNC, NR0B2, SSTR2, POR, NEUROD1, MIF, ABCB4, NLE1, B4GALT5, TFR2, SFRP1, SLCO1B3, GGH,
ABO, GATA4, CD55, TCN1, CDH3, BMPR1A, PER3, PLS1, OGG1, KLHL27, DEFB4A, NHERF1, AURKA, S100A9, GUCA2B, AKR1B1, CPB1, GDF15, HK1, IL22, ATP2A1, LTBR, XRCC1, MACC1, SULT1A3,
ZEB1, MCM8, DIABLO, CRABP1, KLF5, CELA1, SELENOS, BCL2L11, LGALS4, SLC6A4, NHERF2, AGR2, RAB1A, HNF1B, LY96, ALDH2, PTGES, CD19, KDR, IL2RA, XBP1, GRPR, VWF, PPARD, NR3C2,
PTPN12, RELA, HLA-DRB1, MME, CD6, SLN, CXCL2, GDNF, TCF7L2, PYGM, TES, NOS1, LPL, PRTN3, RAG1, CHRM3, LEPR, AMD1, CELA3B, SLC51A, TPH1, CD40, ALDH3A1, TBX21, LARS1,
JAK2, PTPRD, SLC5A8, CYP24A1, CES1, HDAC1, REN, NEUROG1, FSCN1, LGALS1, MEP1A, ITGA4, CALR, AVP, PYGL, AQP4, CTLA4, IGFBP2, NMB, PTHLH, MIB1, SLC7A9, PYGB, IFNA2, GCK,
TG, SOCS3, TPM1, CYP1B1, MTR, NGF, B4GALNT2, EGR1, MUC17, FFAR1, CCR7, SMAD7, CXCL12, UCN, MBD4, APP, CES2, PTK7, SLC4A4, WNT5A, ABCB11, TSLP, CTSL, CPA6, SPDEF,
RSPO1, GPR39, IL18, CD80, CLDN15, PXN, KCNN4, GNRH1, SERPING1, BRCA2, MYLK3, PAOX, FOXA2, CBL, CXCR3, ISX, EPHX1, PRKDC, SYNE1, AURKB, CRYZ, ELAVL1, HJV, DMBT1, IL5,
PGR, SCRT1, KRT19, FOXM1, PRL, HSF1, ALK, ATP2A3, MIR145, CTRL, BMI1, ITM2B, FABP1, SFRP2, PLK1, FGFR4, MICA, RETNLB, SREBF2, NELFCD, GLUL, TIMP3, IL23A, NAT2, TNS1,
AMACR, NPPC, TJP2, SGK1, WT1, PRSS1, INSR, SLC51B, CCL3, MMP11, FAM3C, PLAT, PKLR, BSG, GATA6, C5AR1, MIR31, WIF1, MUC7, ANXA2, FOLH1, HLTF, TIA1, THY1, CSN2,
MFGE8, ENPEP, MX1, ARSH, WNT3A, CCL11, GART, LDLR, CHPF, MGP, IDO1, AIFM1, APAF1, SLC22A4, IL15, LCN2, CTSC, GP2, AQP1, DGAT1, NBPF10, SREBF1, LEF1, HSP90B1, GATA5,
TP63, SLC30A1, CRIP1, GADD45A, CRHR1, PIDD1, CLEC2B, ITGAL, SP1, BECN1, SOX9, SLC5A11, FGF23, ATOH1, HMGA2, LCK, ILK, LRP5, SCNN1G, MLH3, CASP7, PTPRC, CTNND1, CARTPT, ELP1,
IHH, WEE1, REG1A, HIC1, CD40LG, SLC5A2, PGRMC1, PTPA, SDC1, PDZK1, ERAS, SP6, KEAP1, HGF, RPSA, RER1, SLC7A7, CDA, REL, CXCL5, MEP1B, DAPK1, REG4, SERPINE1, TOLLIP,
CDC25A, HAND1, CA1, DUOX2, TICAM2, TNFSF15, TRPA1, CXCR4, VIL1, CCL13, ACADS, CXCL9, CD69, SPP1, NR5A2, RXRA, TCF7, NLRP6, RETN, CREB1, ADH1B, GAA, TPBG, GJA1, CLEC3A,
SCTR, TMEM11, SLC22A1, SLC5A6, CD24, SOCS2, NOXO1, SCN10A, FUT3, SOX10, FGF10, LBP, BTC, PPP1R14A, HAND2, XRCC6, HSPA1A, CLEC10A, AQP10, CNOT2, PNOC, SLC18A2, SLC22A5, PYCR1, APOA2,
MIR192, KLK1, GHR, SLC5A5, GPA33, CYLD, LBR, CYP2A6, KCNE3, PTGIR, SCNN1A, BMP4, HNMT, FPGS, SLC27A4, MSN, OAT, MAOA, NTSR1, RYR1, LEAP2, FOXL1, CSK, NONO, ANXA1,
ITGB7, P2RY2, SAT1, DKK1, RDX, S100A4, F11R, AKR7A3, CAPN8, HSD17B6, CDH2, PAX4, TBX1, PTPN3, VCL, CCND3, PPP2R1B, SLC23A1, SPAG7, HDAC2, PHB2, SORBS2, CA3, FXYD3, SRCIN1,
SOAT2, ADH4, AOX1, TLR1, AK6, SSTR1, AMBP, ATP2B1, MDH1, APEH, CDC25B, E2F4, JPT1, IKBKB, SLC25A16, PTAFR, LPO, TRDN, REG3G, ERCC2, IGF2R, FRY, FAAH, ARG2, PSAT1,
CCL5, GC, S100A8, PCSK1, PIK3C2A, MDH2, NKX2-3, IRF6, KL, SMPD1, PDE4A, CD59, DEFB1, CD82, C3, SERPINA1, PCSK9, PIP, SERPINB1, TRPM6, DCXR, NFKB1, TGFBR1, AKR1B10, MMP14,
EIF4EBP1, EIF4E, GABBR1, ALLC, COMT, VIPR1, KSR1, ANGPTL4, MUC12, SOX2, SAA2, KLKB1, CDK6, ASS1, MYCL, CD36, KLRK1, PIGY, MANBA, TAGLN, COL18A1, SLC14A2, SFRP5, HTR1A, PPP1R12A,
AICDA, KCNE2, CD1D, SCD, IFNB1, SIGIRR, SLC8A1, HM13, BPI, HDAC3, PTPN2, DNM2, BCL6, A4GALT, FOLR1, A4GNT, KCNMA1, PROS1, AGRP, SFN, ITGB1, CRNN, PLA2G10, SSTR5, FBXW7,
DDIT3, DLD, GSN, PRKG2, PDX1, TPMT, NOL3, AR, NOXA1, PIGA, FADD, APLNR, PRSS58, COASY, NDUFA5, TUBE1, CA12, PPT1, RAD51, SIRT1, DLG5, CR1, THBS1, CYB5A, CYP2W1,
IRF1, MYO5B, SULT1A2, ST6GAL1, ARHGEF12, MTDH, SLC6A7, PGLYRP1, SLC34A1, MMD, GSTT2, TOB1, GNAS, ETS1, MPIG6B, PDCD4, PRKG1, PLCG1, ESAM, EPHA2, RNASE3, SLC18A3, IGFBP1, TNFSF13B, SLC3A2,
SRY, TNFRSF10A, GSTT2B, HPSE, MAPT, ST14, SRSF1, MSI1, SRPX2, PBK, ASCL2, ALDH1A1, CHKA, HLA-DMA, LDHB, PRDX5, ACVR2A, TFPI, FLNA, PHF13, PRSS3, RPS6KB1, MB, ATP8B1, CCND2,
NTN1, BIRC2, MMUT, SMO, MAOB, SPINT1, STOM, DBH, GSAP, MAP4, SPTA1, TAC3, UCP2, TOX, ARG1, SOAT1, GIPR, CYTIP, DACH1, PCYT1A, KLRB1, CCR3, RARB, EZH2, CX3CR1,
CSE1L, SLC26A2, ACTA1, SULT1B1, BUB1B, TFIP11, SLC30A4, THBD, CD7, AASDHPPT, WNT10A, DUOX1, SEL1L, CA4, UGT2B15, IRAK1, CLDN8, IFNG, SLC5A7, LGALS2, TKT, CASQ2, DDC, IDH2, KRT5,
SLC28A2, BGLAP, NUCB2, DLL1, STX3, PHB1, SOBP, AOC3, FCGBP, TYRO3, UGT2B10, SCG5, SLC26A7, ENO1, GSS, TCHH, AGER, CHI3L1, CD38, REG1B, CDAN1, GATA3, SLC13A2, MUC20, RNF112,
LAMB2, IGFBP5, HLA-DQA1, CCL28, SORD, ATF3, IFITM2, PI3, TLR7, PRKN, PSMC6, PCCA, HCRT, ANXA10, CHIA, INSL5, IRAK3, BCO1, RHOB, CCNE1, LTA, SLC16A4, ANKRD11, ITLN1, TST,
GRB2, H4C14, C19orf48P, BUB1, UCK2, H4C13, H4C16, AKT2, ATP2C1, TGFB2, CCL17, NLRC4, CCL21, ATF4, CCR2, HPN, OMD, UGT2B11, TRIM37, MRE11, WAPL, FZD1, ADH1A, SLC17A5, SLC11A1,
ARPP21, PDE5A, LYVE1, PPP1R10, SERPINA4, ANXA4, RHAG, DSG2, COL3A1, NMT1, FSCN2, ADAM17, MYB, SLC6A20, H4C3, H4C2, H4C1, H4C6, H4C5, H4C4, H4C12, H4C11, H4C9, H4C8, H4C15,
MTRR, CTRC, MMP10, TRAF6, WDFY2, LTB, BRS3, DBI, XPNPEP1, HGFAC, IL23R, S100A6, C1QTNF5, DNASE1, FSCN3, CANX, CYGB, BIRC7, JUND, MECOM, POLE, SERPINB6, MGLL, PFKM, UBD,
SSTR3, PEPD, NME2, MDK, CXCL14, HMOX2, SEPTIN9, F9, GALR1, CD163, UCK1, CYP2C8, SCARB2, LAMP1, ANK1, GPX3, GALNT12, TK1, CORT, HMGCS2, LGR4, UCKL1, NFIB, ASL, MIR17,
ISL1, ARHGEF1, KLF10, MCRIP2, PC, NAPSA, CTH, GCGR, CPA5, TRPM7, CFLAR, USF2, YES1, GPANK1, ALOX12, NDRG1, CD27, CLCA4, GIT2, MOGAT2, PRLR, SOX17, SELPLG, CXCL13, ABCC8,
HSPA8, HPD, TBK1, TCF4, AQP2, LATS1, MCM2, RIPK2, XRCC3, MMP8, EPO, FOLR2, TIAM1, SLC26A9, FGF20, CLDN2, IL7, POLG2, RNGTT, CXCR1, WRN, SLC16A3, HSPA9, EREG, TBXAS1,
RASSF2, CD276, XAF1, HRH4, BCL9, PTPN1, RAC2, SULT2A1, CPB2, CFB, FUT1, CTRB2, ANGPT2, MVP, NR1H3, CASD1, CCL4, CASQ1, MMP13, PRDX1, GCC2, NME1, CADM1, ARHGEF4, SLPI,
SKP2, FAXDC2, IRS1, ITGB4, TREM1, SLFN12, BAG1, RORC, SERPINB3, OAZ1, ACE2, TOP3A, CPA1, IL10RA, HGS, CAPN9, ATIC, CDK8, MEFV, TMEFF2, NAGA, IRS2, ITGB2, SPARC, LAX1,
CD74, CTSA, LITAF, NPM1, CTRB1, ACSL5, SEBOX, DUT, RXFP4, LTB4R, KAT5, CLCA2, IQGAP1, SLC37A4, CGN, ERBB4, GSDMA, EXO1, F5, CHGB, ENG, TYR, SFTPD, NFIA, CCN2,
BARX1, MAP2, JAG2, RIPK3, GML, FFAR3, PTK6, CA8, UCP1, BCL9L, GPR35, A1BG, CD209, KITLG, JUP, DKK3, DEFB104B, ATP4B, P4HB, RNF34, ANG, MTA1, CD3D, IARS1, SKP1,
NFIC, DEFA1B, CTSG, MYO9B, PSCA, WIPF2, SULT2B1, VIM, ACSS2, LDHA, TSPAN8, MCM7, BBC3, CDSN, SLCO4A1, FOXF1, NME1-NME2, MUC16, CPA3, CEACAM7, POLI, CXCL11, MYH11, IGFBP6, AGAP2,
SULT1E1, IL7R, SPG7, UCN2, ADO, MAEA, TGFB3, IL10RB, TUBA1A, PDGFRB, MST1, HBD, CA6, PPP2CA, TMPRSS2, MBL2, IL32, S100P, DEFA1, CDH13, CTNNBIP1, NFIX, NEDD4L, LCAT, FEN1,
WNT1, UBE2K, S100A12, PREP, SLC6A14, CHRM2, RAD50, UBE4A, PTPN13, MAPK9, CD83, HAS1, CLDN5, SLC19A3, NKX2-2, ATF6, ADRB3, SMYD3, LUM, COG2, KLB, CD22, TXNRD1, CARD9, STAT4,
ATP7B, AIRE, GPC3, PAK1, EEF1A1, MAFA, CDKN1C, DLC1, CCL19, NOG, SMOX, LRIG1, MLANA, GNA11, MIR146A, MOGAT3, ELF3, MYO5A, ASAH2, SDHB, HBB, CDCP1, GFAP, SRF, NEDD4,
HSD11B1, SLC12A1, ITPR3, MARCKS, ADGRF3, ACMSD, CCR9, TGFA, SLC19A1, PRODH, KMT2A, RRBP1, GCNT3, NGFR, EWSR1, DCK, SLC30A5, RAB11A, KMO, XPA, GNA15, HPRT1

Gene set: gastrointestinal tract
The gastrointestinal tract includes both stomach and intestine. (BRENDA Tissue and Enzyme Source Ontology, BTO_0000511)
